microRNA set: oleoyl-CoA ligase activity (GO:0090434)
Species: Rattus norvegicus
Database: miEAA, GO Annotations indirect mature

microRNAs (1):
rno-miR-34a-5p
